Organism: Homo sapiens
Source: Enrichr library Virus-Host PPI P-HIPSTer 2020
Set type: human proteins that interact, or are predicted to interact, with a virus or viral protein
Resource: http://phipster.org/

Genes (18):
- ATM (ATM serine/threonine kinase)
- CTNNB1 (catenin beta 1)
- ELAVL1 (ELAV like RNA binding protein 1)
- ESR1 (estrogen receptor 1)
- GRB2 (growth factor receptor bound protein 2)
- NPM1 (nucleophosmin 1)
- SRC (SRC proto-oncogene, non-receptor tyrosine kinase)
- STAT1 (signal transducer and activator of transcription 1)
- TERF1 (telomeric repeat binding factor 1)
- TERF2 (telomeric repeat binding factor 2)
- TK1 (thymidine kinase 1)
- VCP (valosin containing protein)
- YWHAB (tyrosine 3-monooxygenase/tryptophan 5-monooxygenase activation protein beta)
- YWHAE (tyrosine 3-monooxygenase/tryptophan 5-monooxygenase activation protein epsilon)
- YWHAG (tyrosine 3-monooxygenase/tryptophan 5-monooxygenase activation protein gamma)
- YWHAH (tyrosine 3-monooxygenase/tryptophan 5-monooxygenase activation protein eta)
- YWHAQ (tyrosine 3-monooxygenase/tryptophan 5-monooxygenase activation protein theta)
- YWHAZ (tyrosine 3-monooxygenase/tryptophan 5-monooxygenase activation protein zeta)

Gene set: Human papillomavirus type 69 E1
